autosomal dominant nocturnal frontal lobe epilepsy 4
Homo sapiens, Rat Genome Database disease ontology annotations

An autosomal dominant nocturnal frontal lobe epilepsy that has material basis in heterozygous mutation in the CHRNA2 gene on chromosome 8p21.

Identifier: DOID:0060685
Synonyms: autosomal dominant nocturnal frontal lobe epilepsy type 4; benign familial infantile convulsions 6; benign familial infantile seizures 6; BFIC6; BFIS6; CHRNA2-RELATED DISORDER
Parent terms: is a benign familial infantile epilepsy; is a autosomal dominant nocturnal frontal lobe epilepsy; is a Somnambulism
Evidence codes: EXP inferred from experiment; IAGP association of genotype and phenotype

Genes annotated directly (1):
- CHRNA2 (cholinergic receptor nicotinic alpha 2 subunit): EXP from CTD PMID:19383498; IAGP from ClinVar; IAGP from OMIM; 4 more
